Gene list: WP_CYTOSOLIC_DNA_SENSING_PATHWAY
Species: Homo sapiens
Database: MSigDB 2026.2.Hs, WikiPathways
Description: Cytosolic DNA sensing pathway
Exact source: WP4655

Members (73):
ADAR, AIM2, ATG12, ATG5, CASP1, CASP10, CASP8, CCL4, CCL4L2, CCL5, CGAS, CHUK, CXCL10, CYLD, FADD, IFNA1, IFNA10, IFNA13, IFNA14, IFNA16, IFNA17, IFNA2, IFNA21, IFNA4, IFNA5,
IFNA6, IFNA7, IFNA8, IFNB1, IKBKB, IKBKE, IKBKG, IL18, IL1B, IL33, IL6, IRF3, IRF7, ISG15, MAVS, NFKB1, NFKBIA, NFKBIB, NLRX1, POLR1C, POLR1D, POLR2E, POLR2F, POLR2H, POLR2K,
POLR2L, POLR3A, POLR3B, POLR3C, POLR3D, POLR3E, POLR3F, POLR3G, POLR3GL, POLR3H, POLR3K, PYCARD, RELA, RIGI, RIPK1, RIPK3, RNF125, STING1, TBK1, TRADD, TREX1, TRIM25, ZBP1
